hepatocyte differentiation
Gallus gallus, Gene Ontology annotations

The process in which a relatively unspecialized cell acquires the specialized features of a hepatocyte. A hepatocyte is specialized epithelial cell that is organized into interconnected plates called lobules, and is the main structural component of the liver.

Identifier: GO:0070365
Synonyms: liver cell differentiation
Parent terms: is a epithelial cell differentiation; part of liver development
Aspect: biological process
Evidence codes: IBA biological aspect of ancestor; IEA electronic annotation; IEP expression pattern

Genes annotated directly (5):
- E2F7 (E2F transcription factor 7): involved in, IEA
- E2F8 (E2F transcription factor 8): involved in, IEA
- PCK1 (phosphoenolpyruvate carboxykinase 1): involved in, IEP PMID:8399801; IBA; IEA
- PCK2 (phosphoenolpyruvate carboxykinase 2, mitochondrial): involved in, IEP PMID:8399801; IEA; IBA
- PROX1 (prospero homeobox 1): involved in, IEP PMID:15232737; IEA
